# abortions

Organism: Homo sapiens
Source: Harmonizome dataset GeneRIF Biological Term Annotations
Set type: biological term
Association: gene-biological term associations from literature-supported statements describing functions of genes
Measurement: association by literature curation

Genes (37):
AGTR1, IL6R, ACE, F5, AMN, HLA-DRB1, ESR2, VEGFA, NCR2, BRCA1, PGF, APOE, NOS3, PAPPA, IL6ST, SERPINE1, MEST, HLA-G, SELP, LNPEP, NGFR, ADRA2B, IDO1, NTRK1, IGF2R,
NCR3, BRCA2, ADA, NLRP7, HMOX1, NGF, HSD3B1, IFT122, NCR1, IL6, HLA-DQB1, AR
